microRNA set: positive regulation of L-glutamate import across plasma membrane (GO:0002038)
Species: Mus musculus
Database: miEAA, GO Annotations indirect mature

microRNAs (7):
- mmu-miR-3113-5p
- mmu-miR-9-5p
- mmu-miR-30e-5p
- mmu-miR-691
- mmu-miR-301b-3p
- mmu-miR-3074-5p
- mmu-miR-19b-3p
